Transcription factor: ZNF479 (zinc finger protein 479)
Species: Homo sapiens
Database: ChEA3 tissue library, lymphatic
Content: genes co-expressed with the factor in samples of this tissue

Co-expressed genes (300):
KCTD9P3, DYNLL1P1, PAICSP4, RP11-713C19.2, RP3-481A17.1, OR7C1, UBE2V1P11, CTC-575C13.4, RP11-568G20.2, RPL18AP15, GRXCR1, SAGE2P, RP1-136J15.5, REXO1L6P, YPEL5P3, VN1R69P, FAM166AP2, RP11-311D14.1, RP11-272P10.3, ATOH1, LUZP4, CUL4AP1, C2orf69P3, OR4C13, AKIRIN1P1,
RP11-447H19.2, UNCX, RP11-321E2.7, RP11-552O4.2, AL356806.3, RP11-321E2.9, SOD2P1, RP11-551G24.3, AC136352.2, XPOTP1, NEUROD4, OSBPL9P2, POU4F2, RP11-321E2.8, MTND1P35, CRIPTOP2, MTND5P8, AC004022.8, AL357140.1, ZNF859P, OR4D9, KCNJ18, AK4P6, SALL3, AC092568.1,
SOX1, AC104131.1, RP1-203P18.1, RP5-837M10.1, HMGB1P46, ADAM24P, C18orf63, USH2A, CCER2, MTCO1P21, SGO1P1, SHC1P1, GAPDHP24, IRX2, RAC1P4, AP000361.2, AC016734.2, CBLL2, CLK2P1, VTI1BP4, RP11-234A1.1, AC009948.7, RP11-560B16.5, EZH2P1, RP11-25J3.2,
CEACAMP11, RAX, PTTG3P, RP11-249L21.4, CICP9, KCND2, SEZ6L, RP6-159A1.2, RP11-65E22.2, RPS3AP39, FAM90A17, HNRNPH1P3, BARHL1, CDK5R2, YWHAEP5, SHISAL2B, ZNF536, KRT18P20, TFAP2B, SLC31A1P1, ELOA3BP, SKA2P1, POU1F1, RP11-656G20.1, SNRPD2P1,
SPMAP2, RP11-666O2.4, THAP12P1, BCRP7, CELF3, ACTL6B, MTND3P22, RP4-792G4.3, KCNMB3P1, DNAJB3P, PSAPL1, CTC-441N14.4, RP11-301G23.1, RBFOX1, SLITRK1, BRAFP1, TPI1P1, NACA2, DUX4L32, RP11-697H10.1, ZMAT4, SPATA46, PRDX1P1, RP11-20I20.1, MSI1,
RP11-211A18.2, MTCO3P43, HNRNPCP6, LRTM2, HMGB1P11, TMEM25, SINHCAFP2, PCDH8, ASIC4, RP4-614C10.1, ESRRG, RP1-4G17.5, CHCHD2P6, RP13-492C18.2, EIF4BP2, RP13-638C3.6, TCP10L3, POLR3DP1, AC005477.1, HEPACAM2, PCDHB18P, FDPSP2, ADAM11, RP11-160C18.2, PKIB,
SSX9P, ISL1, PANX3, RP11-475E11.9, TTLL8, RPS3AP34, CEACAMP10, CD164L2, RP1-99E18.2, ZIM2, ELAVL3, RP1-179P9.3, USH1G, KLHL10, INSM1, PSG6, CHST9, PCNPP5, BCO1, SLC13A1, SYT8, BEST2, PBOV1, SLC47A2, SEMA3E,
AQP10, RPS2P48, KRT36, PCLO, YWHAZP4, CYCSP48, RP11-101E3.5, CNPY1, SLC8A2, FCN2, RP11-79L9.2, RPL7P11, RP11-240E2.2, NPM1P35, AHCYP4, LDHAL6FP, CYP2D8P, PHB1P5, TMEM253, RCOR2, LMOD2, CRHR2, SPHAR, YBX1P1, TAC3,
FEM1A, IGFBPL1, YWHAZP2, NANOGP1, RP11-404F10.6, AC021106.1, MTATP6P26, RP11-529F4.1, CFAP61, MC2R, RP11-488L18.1, ATRNL1, HMGN2P3, DBF4P1, POU5F1P4, ELAVL4, ZNF676, DPY19L2P1, NRXN1, ATP2B3, GRM8, DPP10, NOTUM, MSH4, CNTNAP5,
STK32A, ATF4P3, PTPRQ, RGS8, SPDYE7P, KCNQ2, ALLC, NHLH1, RRM2P3, CHEK2P2, PSG9, SHC3, SERINC4, RP11-886H22.1, DPPA4, C12orf56, AC104057.1, CCDC187, KLF2P4, RP11-369K16.1, ZPR1P1, DLX4, KCNH6, TTL, TMEM215,
REPS1, SPATA2P1, MYO15A, HTR1F, SRRM3, PSG1, RP11-110J1.2, ACAN, RP11-360O19.5, RPH3A, HNRNPA1P15, ACRV1, ADGRA1, AC234582.1, TUBAP2, PDIA2, POU3F2, TUBB8, CCNL1, RP11-522B15.6, PCDHB12, KCNH7, AC145141.1, RP11-20I23.1, CAVIN4,
NUFIP1P1, UNC79, SSXP10, VWC2, SMIM18, TMEM240, DACH1, AC000095.9, ASB11, MYT1L, SPTBN4, HINT3, CPNE6, COL22A1, TRIM45, SCML2, PCSK2, TEKT2, CLEC18C, ADCYAP1, KCNB2, H4C12, CELSR2, MTCO1P22, RP11-389C8.1
